# primary dysautonomia

Organism: Homo sapiens
Source: GenCC gene-disease validity submissions

Genes (1):
- ELP1 (elongator acetyltransferase complex subunit 1): definitive (autosomal recessive, Myriad Women's Health); strong (autosomal recessive, PanelApp Australia) PMID:11179008 PMID:32296180

Identifier: MONDO:0021809
